EMSN_426, allen brain
Homo sapiens, Human Reference Atlas ASCT+B tables

Located in: gray matter of forebrain
Organ: allen brain
References: Siletti, Kimberly et al. 2022. "Transcriptomic diversity of cell types across the adult human brain." bioRxiv. https://doi.org/10.1101/2022.10.12.511898; https://doi.org/10.1101/2022.10.12.511898

Gene markers (3):
MEIS1, TSHZ1, RP11-537P24.1
